Organism: Dictyostelium discoideum
Source: Gene Ontology annotations
Aspect: biological process
Evidence codes: IEA electronic annotation; ISS sequence or structural similarity

Genes annotated directly (4):
- DDB_G0271400 (hypothetical protein): involved in, ISS
- DDB_G0276867 (proliferating cell nuclear antigen family protein): involved in, IEA
- pcna (proliferating cell nuclear antigen): involved in, IEA
- smc3 (structural maintenance of chromosome protein): involved in, ISS

Further genes annotated to more specific terms (5):
- DDB_G0275929 (hypothetical protein)
- DDB_G0279501 (hypothetical protein)
- DDB_G0282711 (PHD zinc finger-containing protein)
- DDB_G0284731 (hypothetical protein)
- DDB_G0287103 (timeless family protein)

GO term: regulation of DNA replication
Any process that modulates the frequency, rate or extent of DNA replication.
Identifier: GO:0006275
Parent terms: is a regulation of DNA metabolic process
Regulates: regulates DNA replication
Child terms with annotated genes: negative regulation of DNA replication (3); positive regulation of DNA replication (2); regulation of DNA-templated DNA replication (2)
